# mmu-miR-6400

Organism: Mus musculus
Source: DIANA-TarBase v9

Targets supported by HITS-CLIP (1):
- Mcm3 (minichromosome maintenance complex component 3)
